Phenotype: abnormal cytoplasmic translation
Species: Schizosaccharomyces pombe
Database: PomBase single-locus phenotype annotations
Description: A metabolism phenotype observed in the vegetative growth phase of the life cycle in which translation in the cytoplasm is abnormal. Translation is the synthesis of a protein using the sequence of a mature mRNA molecule to specify the sequence of amino acids in a polypeptide chain.
Identifier: FYPO:0003124
Synonyms: abnormal cytoplasmic protein biosynthesis; abnormal cytoplasmic protein synthesis; abnormal cytoplasmic translation during vegetative growth
Parent terms: is a abnormal translation
Child terms with annotated genes: decreased cytoplasmic translational initiation (10); increased cytoplasmic translation (3); decreased cytoplasmic translation (14); increased stop codon readthrough (1)

Genes whose perturbation gives this phenotype (1):
- qtr2 (queuine tRNA-ribosyltransferase accessory subunit Qtrtd1/Qtr2): qtr2delta (deletion, reporter gene assay) PMID:30715423

Further genes annotated to more specific terms (24):
aal1, asc1, cig2, cpc2, fil1, int6, maf1, pmt1, psk1, puf2, rpb4, rpb7, rpl2802, rpl502, rps23, sck2, sty1, sum1, sum3, sup3, tif1, tif308, tor2, wis1
